Organism: Arabidopsis thaliana
Source: Gene Ontology annotations
Aspect: biological process
Evidence codes: IBA biological aspect of ancestor; IDA direct assay; IEA electronic annotation; IEP expression pattern; IGI genetic interaction; IMP mutant phenotype

Genes annotated directly (29):
- AT1G13607 (Defensin-like (DEFL) family protein): involved in, IEP PMID:36275516
- AT1G13608 (Defensin-like (DEFL) family protein): involved in, IEP PMID:36275516
- AT1G13609 (Defensin-like (DEFL) family protein): involved in, IEP PMID:36275516
- AT1G18910 (zinc ion binding protein): acts upstream of or within, IGI with AT1G18910, AT1G74770, BTS PMID:28620661
- AT1G21140: acts upstream of or within, IEP PMID:21411332
- AT1G29160 (Dof-type zinc finger DNA-binding family protein): involved in, IDA PMID:41266392
- AT1G76800: acts upstream of or within, IEP PMID:21411332
- AT3G12900 (2-oxoglutarate (2OG) and Fe(II)-dependent oxygenase superfamily protein): acts upstream of or within, IEP PMID:29581584
- AT3G25190: acts upstream of or within, IEP PMID:21411332
- AT3G43630: acts upstream of or within, IEP PMID:21411332
- AT4G27870: involved in, IEP PMID:40115953
- AT4G39830 (Cupredoxin superfamily protein): involved in, IDA PMID:36405511
- AT5G09830 (BolA-like family protein): acts upstream of or within, IMP PMID:25928219
- AT5G21105 (Plant L-ascorbate oxidase): involved in, IDA PMID:36405511
- bHLH11 (basic helix-loop-helix (bHLH) DNA-binding superfamily protein): acts upstream of or within, IEP PMID:34894263
- CSD1 (copper/zinc superoxide dismutase 1): acts upstream of or within, IEP PMID:16861386
- CSD2 (copper/zinc superoxide dismutase 2): acts upstream of or within, IEP PMID:16861386
- CYP82C4 (cytochrome P450, family 82, subfamily C, polypeptide 4): acts upstream of or within, IEP PMID:29581584
- FER1 (ferretin 1): acts upstream of or within, IEP PMID:11672431
- FER3 (ferritin 3): acts upstream of or within, IEP PMID:11672431
- FER4 (ferritin 4): acts upstream of or within, IEP PMID:11672431
- FRU: acts upstream of or within, IMP PMID:15539473
- Mfl1 (Mitochondrial substrate carrier family protein): acts upstream of or within, IEP PMID:21371898
- NRAMP4 (natural resistance associated macrophage protein 4): acts upstream of or within, IEP PMID:19121106
- UBC35 (ubiquitin-conjugating enzyme 35): acts upstream of or within, IMP PMID:20113438 | involved in, IEA
- UBC36 (ubiquitin-conjugating enzyme 36): acts upstream of or within, IMP PMID:20113438 | involved in, IEA
- YSL1 (YELLOW STRIPE like 1): acts upstream of or within, IEP PMID:16297069 | involved in, IBA
- YSL2 (YELLOW STRIPE like 2): acts upstream of or within, IEP PMID:15753101 | involved in, IBA
- YSL3 (YELLOW STRIPE like 3): involved in, IBA

Further genes annotated to more specific terms (1):
PCAP1

GO term: response to iron ion
Any process that results in a change in state or activity of a cell or an organism (in terms of movement, secretion, enzyme production, gene expression, etc.) as a result of an iron ion stimulus.
Identifier: GO:0010039
Synonyms: response to iron
Parent terms: is a response to metal ion
Child terms with annotated genes: response to iron(II) ion (1); cellular response to iron ion (3)
